Zfp764 (zinc finger protein 764)
Mus musculus, DoRothEA, low-confidence levels D and E

Confidence scale: A (highest, curated) to E (lowest, predicted from motifs or co-expression)

Confidence E, positive mode of regulation (143):
1810009A15Rik, 2310011J03Rik, 2310061I04Rik, Abcf3, Abt1, Acsf3, Actr1b, Ap5z1, Arpc1a, Asb6, Atp13a1, BC017158, BC024978, Bet1l, Bloc1s4, Brd1, Brd2, Brpf1, Bsdc1, Cactin, Ccar2, Ccdc137, Ccdc142, Ccdc97, Cep89,
Cherp, Clk2, Cnot11, Cox19, Dda1, Ddx51, Dhx30, Dnaja3, Dpf2, Dusp28, E4f1, Edc4, Elk1, Fancf, Fastk, Fbxl12, Fbxo46, Gatd1, Gdpgp1, Gigyf1, Gpn2, Hars2, Kansl2, Lemd2, Lonp1,
LTO1, Lypla2, Maea, Map3k11, Mapkapk5, Med18, Med9, Men1, Mgat2, Mief1, Mocs3, Mogs, Mtg2, Mthfsd, Naif1, Ncbp2as2, Ncoa5, Nelfa, Oxld1, Pars2, Pelp1, Pigo, Pmpca, Poldip3, Polr2d,
Pomgnt1, Prkab1, Prr3, Psmg4, Pycr2, Raver1, Repin1, Rpp14, Rpp38, Rpusd2, Rtkn, Sart3, Scaf1, Sh3bp5l, Sirt7, Slc25a38, Slc35h1, Slc7a6os, Spata2, Stk25, Surf6, Taok2, Tars2, Tbp, Tbrg4,
Tepsin, Thap7, Tigd5, Timm29, Tnk1, Tnpo2, Toe1, Trappc4, Trim11, Ttc13, Ttc38, Tut1, Upf1, Urgcp, Usp20, Vma12, Vps25, Wdr24, Wdr33, Wiz, Wrap73, Ydjc, Zbtb3, Zc3h10, Zcchc3,
Zfp142, Zfp212, Zfp263, Zfp282, Zfp3, Zfp317, Zfp319, Zfp408, Zfp41, Zfp526, Zfp574, Zfp646, Zfp672, Zfp687, Zfp746, Zfp764l1, Zfp768, Zfp830
